Organism: Canis lupus familiaris
Source: Gene Ontology annotations
Aspect: molecular function
Evidence codes: IEA electronic annotation

Genes annotated directly (3):
- AK8: enables, IEA
- CMPK1: enables, IEA
- AK7: enables, IEA

GO term: dCMP kinase activity
Catalysis of the reaction: ATP + dCMP = ADP + dCDP.
Identifier: GO:0036431
Synonyms: ATP:dCMP phosphotransferase activity
Parent terms: is a deoxynucleoside phosphate kinase activity, ATP as phosphate donor
